Organism: Homo sapiens
Source: Rat Genome Database disease ontology annotations
Evidence codes: IAGP association of genotype and phenotype; IEP expression pattern; ISO sequence orthology

Genes annotated directly (5):
- HDAC6 (histone deacetylase 6): IEP PMID:24434010; ISO PMID:24434010 | treatment, ISO PMID:24434010
- LRP5 (LDL receptor related protein 5): susceptibility, IAGP PMID:24706814
- PKHD1 (PKHD1 ciliary IPT domain containing fibrocystin/polyductin): IAGP from ClinVar PMID:16133180
- PRKCSH (PRKCSH beta subunit of glucosidase II): IAGP from ClinVar; IAGP from OMIM; IAGP from ClinVar PMID:12529853; 4 more
- SEC63 (SEC63 protein translocation regulator): IAGP from ClinVar; IAGP from ClinVar PMID:25741868

Disease: polycystic liver disease 1
A polycystic disease characterized by the presence of multiple liver cysts of biliary epithelial origin that has material basis in heterozygous mutation in the PRKCSH gene on chromosome 19p13.
Identifier: DOID:0060980
Synonyms: Isolated autosomal dominant polycystic liver disease; Isolated polycystic liver disease; PCLD1; polycystic liver disease 1 with or without kidney cysts; PRKCSH-RELATED CONDITION
Parent terms: is a polycystic liver disease
